Organism: Homo sapiens
Source: miEAA, miRPathDB GO Biological process mature

microRNAs (7):
hsa-miR-4512 hsa-miR-32-5p hsa-miR-7160-3p hsa-miR-493-3p hsa-miR-1296-5p hsa-miR-203a-3p hsa-miR-9-5p

microRNA set: anterograde neuronal dense core vesicle transport
